epigenetic programing of male pronucleus
Gallus gallus, Gene Ontology annotations

The global programming of epigenetic modifications in the male pronucleus of the newly fertilized zygote. The most major change in the paternal genome is DNA demethylation, which takes place before the first cell division.

Identifier: GO:0044727
Synonyms: epigenetic reprograming of male pronucleus; epigenetic reprograming of paternal genome in zygote
Parent terms: is a epigenetic programming in the zygotic pronuclei
Aspect: biological process
Evidence codes: IEA electronic annotation

Genes annotated directly (1):
- TET3 (tet methylcytosine dioxygenase 3): involved in, IEA
